Gene list: TG(20:3n6/20:4(5Z,8Z,11Z,14Z)/20:3n6)
Species: Homo sapiens
Database: Harmonizome dataset HMDB Metabolites of Enzymes
Link: http://www.hmdb.ca/metabolites/HMDB53881
Set type: metabolite
Association: protein-metabolite associations by manual literature curation
Measurement: association by literature curation

Genes (34):
- APOA1 (apolipoprotein A1)
- APOA4 (apolipoprotein A4)
- APOA5 (apolipoprotein A5)
- APOB (apolipoprotein B)
- APOC3 (apolipoprotein C3)
- APOE (apolipoprotein E)
- CD36 (CD36 molecule (CD36 blood group))
- CEL (carboxyl ester lipase)
- CES1 (carboxylesterase 1)
- CETP (cholesteryl ester transfer protein)
- CPT1A (carnitine palmitoyltransferase 1A)
- CPT1B (carnitine palmitoyltransferase 1B)
- CPT2 (carnitine palmitoyltransferase 2)
- DGAT1 (diacylglycerol O-acyltransferase 1)
- DGAT2 (diacylglycerol O-acyltransferase 2)
- LIPA (lipase A, lysosomal acid type)
- LIPC (lipase C, hepatic type)
- LIPE (lipase E, hormone sensitive type)
- LIPF (lipase F, gastric type)
- LIPG (lipase G, endothelial type)
- LPL (lipoprotein lipase)
- MGLL (monoglyceride lipase)
- MOGAT1 (monoacylglycerol O-acyltransferase 1)
- MOGAT2 (monoacylglycerol O-acyltransferase 2)
- MOGAT3 (monoacylglycerol O-acyltransferase 3)
- MTTP (microsomal triglyceride transfer protein)
- P4HB (prolyl 4-hydroxylase subunit beta)
- PLB1 (phospholipase B1)
- PNLIP (pancreatic lipase)
- PNLIPRP1 (pancreatic lipase related protein 1)
- PNLIPRP2 (pancreatic lipase related protein 2 (gene/pseudogene))
- PNPLA3 (patatin like domain 3, 1-acylglycerol-3-phosphate O-acyltransferase)
- PNPLA4 (patatin like domain 4, phospholipase and triacylglycerol lipase)
- SLC27A1 (solute carrier family 27 member 1)
